# birth length less than 3rd percentile

Organism: Homo sapiens
Source: Harmonizome dataset HPO Gene-Disease Associations
Set type: phenotype
Association: gene-phenotype associations by mapping disease genes to disease phenotypes
Measurement: association by data aggregation

Genes (8):
CDC6, ORC4, TBCE, PIK3R1, B3GLCT, ORC1, ORC6, CDT1

Link: http://compbio.charite.de/hpoweb/showterm?id=HP:0003561
